Organism: Homo sapiens
Source: miEAA, miRWalk GO mature

microRNAs (32):
hsa-let-7b-5p, hsa-miR-1-3p, hsa-miR-101-3p, hsa-miR-103a-3p, hsa-miR-122-5p, hsa-miR-124-3p, hsa-miR-126-3p, hsa-miR-155-5p, hsa-miR-16-5p, hsa-miR-181a-5p, hsa-miR-18a-3p, hsa-miR-193b-3p, hsa-miR-21-5p, hsa-miR-218-5p, hsa-miR-222-3p, hsa-miR-26a-5p, hsa-miR-26b-5p, hsa-miR-296-3p, hsa-miR-30b-5p, hsa-miR-320a-3p, hsa-miR-324-3p, hsa-miR-324-5p, hsa-miR-331-3p, hsa-miR-335-5p, hsa-miR-342-5p,
hsa-miR-34a-5p, hsa-miR-375-3p, hsa-miR-484, hsa-miR-505-5p, hsa-miR-615-3p, hsa-miR-92a-3p, hsa-miR-98-5p

microRNA set: GO0060347 heart trabecula formation
